Organism: Mus musculus
Source: miEAA, NPInter mature

microRNAs (22):
mmu-miR-665-3p, mmu-miR-532-5p, mmu-miR-19a-3p, mmu-miR-6240, mmu-miR-19b-3p, mmu-miR-202-5p, mmu-miR-6339, mmu-miR-301a-3p, mmu-miR-379-5p, mmu-miR-18a-5p, mmu-miR-5129-3p, mmu-miR-500-3p, mmu-miR-330-5p, mmu-miR-1251-5p, mmu-miR-539-3p, mmu-miR-411-3p, mmu-miR-335-5p, mmu-miR-6386, mmu-miR-18b-5p, mmu-miR-1298-5p, mmu-miR-301b-3p, mmu-miR-326-3p

microRNA set: NONMMUG031669
